PDIA5 (Homo sapiens): relations recorded in curated interaction databases

PDIA5 interacts with ACAD11 (BioGRID) [PMID 33961781]; ADPGK (IntAct/BioGRID) [PMID 28514442, 33961781]; ANTXR1 (IntAct/BioGRID) [PMID 26186194, 28514442, 33961781]; APOC3 (BioGRID) [PMID 33961781]; ARHGAP24 (BioGRID) [PMID 36168627]; ARSA (BioGRID) [PMID 26186194, 33961781]; ATG16L1 (BioGRID) [PMID 30196744]; BCAR1 (BioGRID) [PMID 33001583]; BIRC2 (BioGRID) [PMID 33961781]; C1QTNF7 (BioGRID) [PMID 33961781]; CALR3 (BioGRID) [PMID 34079125]; CCL14 (IntAct/BioGRID) [PMID 28514442]; CCL18 (BioGRID) [PMID 33961781]; CCL22 (IntAct/BioGRID) [PMID 28514442, 33961781]; CCL3 (BioGRID) [PMID 33961781]; CDC5L (BioGRID) [PMID 26344197]; CGNL1 (IntAct/BioGRID) [PMID 30021884]; CGREF1 (BioGRID) [PMID 33961781]; CNPY2 (IntAct/BioGRID) [PMID 28514442, 33961781]; COX16 (BioGRID) [PMID 33961781]; CRP (BioGRID) [PMID 33961781]; CSK (BioGRID) [PMID 36736316]; CST6 (BioGRID) [PMID 33961781]; CTRL (BioGRID) [PMID 26186194]; CUTA (IntAct/BioGRID) [PMID 28514442, 33961781].
PDIA5 interacts with DNAJB11 (BioGRID) [PMID 33957083]; EP300 (BioGRID) [PMID 33742100]; ERP27 (BioGRID) [PMID 33961781]; FAM20C (BioGRID) [PMID 32149426]; FUBP3 (BioGRID) [PMID 33961781]; FUCA1 (IntAct/BioGRID) [PMID 28514442, 33961781]; G0S2 (BioGRID) [PMID 33961781]; GGH (BioGRID) [PMID 33961781]; GPIHBP1 (BioGRID) [PMID 33961781]; GPR20 (IntAct) [PMID 22665516]; HNF4A (BIND) [PMID 14988562]; HNRNPH1 (BioGRID) [PMID 26760575]; HNRNPL (BioGRID) [PMID 28611215]; HPN (BioGRID) [PMID 33961781]; IDS (BioGRID) [PMID 26186194, 33961781]; IFI30 (BioGRID) [PMID 26186194]; KCNK3 (IntAct) [PMID 36012204]; KRTAP1-3 (IntAct/BioGRID) [PMID 32296183]; KRTAP10-3 (BioGRID) [PMID 25416956]; KRTAP10-7 (IntAct/BioGRID) [PMID 25416956]; LAIR2 (BioGRID) [PMID 33961781]; LASP1 (BioGRID) [PMID 25982273]; LCN9 (BioGRID) [PMID 33961781]; LGMN (IntAct/BioGRID) [PMID 26186194, 28514442, 33961781]; LRRC59 (BioGRID) [PMID 34079125].
PDIA5 interacts with MBL2 (BioGRID) [PMID 33961781]; MDFI (IntAct/BioGRID) [PMID 25416956]; MME (IntAct/BioGRID) [PMID 17342744]; MORF4L2 (BioGRID) [PMID 26344197]; MUCL1 (IntAct/BioGRID) [PMID 28514442, 33961781]; MYC (BIND) [PMID 12808131]; MYDGF (BioGRID) [PMID 33961781]; NENF (IntAct/BioGRID) [PMID 26186194, 28514442, 33961781]; NTM (BioGRID) [PMID 26186194]; NXF1 (BioGRID) [PMID 22658674]; OGT (BioGRID) [PMID 32994395]; OIT3 (BioGRID) [PMID 33961781]; PATE1 (BioGRID) [PMID 33961781]; PDGFRA (BioGRID) [PMID 33961781]; PDIA4 (BioGRID) [PMID 34079125]; PDIA6 (BioGRID) [PMID 33961781]; PLRG1 (BioGRID) [PMID 26344197]; POLR2G (BioGRID) [PMID 26344197]; PPP1R2 (BioGRID) [PMID 26344197]; PRPF19 (BioGRID) [PMID 26344197]; PSMB4 (BioGRID) [PMID 33961781]; PSMD14 (BioGRID) [PMID 26344197]; RAF1 (BioGRID) [PMID 36244648]; RNASET2 (IntAct/BioGRID) [PMID 26186194, 28514442, 33961781]; RPN1 (IntAct/BioGRID) [PMID 30021884].
PDIA5 interacts with SAA1 (BioGRID) [PMID 33961781]; SCGB2A2 (BioGRID) [PMID 33961781]; SDF2L1 (BioGRID) [PMID 26186194, 33961781]; SEC61B (BioGRID) [PMID 34079125]; SERPINI2 (BioGRID) [PMID 33961781]; SPINK1 (BioGRID) [PMID 33961781]; ST14 (BioGRID) [PMID 33961781]; SYNE3 (BioGRID) [PMID 34079125]; TGIF2LX (BioGRID) [PMID 33961781]; TGOLN2 (BioGRID) [PMID 35696571]; TMEM106B (BioGRID) [PMID 33545068]; TNIP2 (BioGRID) [PMID 27609421]; TOP3B (BioGRID) [PMID 35748872]; TOR1AIP1 (BioGRID) [PMID 33961781]; TRAF2 (BioGRID) [PMID 33961781]; TRDN (IntAct/BioGRID) [PMID 28514442, 33961781]; TRIM67 (BioGRID) [PMID 36215168]; TRMT10C (IntAct) [PMID 18984158]; TSR1 (BioGRID) [PMID 24981860]; UBQLN4 (IntAct/BioGRID/HPRD) [PMID 16713569]; VAPA (BioGRID) [PMID 34079125]; WDR5 (BioGRID) [PMID 33022573]; WFDC2 (IntAct/BioGRID) [PMID 28514442, 33961781]; ZRANB1 (BioGRID) [PMID 35944360].